Organism: Gallus gallus
Source: Gene Ontology annotations
Aspect: molecular function
Evidence codes: IEA electronic annotation

Genes annotated directly (1):
- A0A8V0XVJ6: enables, IEA

GO term: tyrosyl-RNA phosphodiesterase activity
Catalysis of the hydrolysis of a 5' tyrosyl-RNA phosphodiester bond between a protein and RNA. In picornaviruses, this covalent bond connects VPg, a viral-encoded protein essential for RNA replication, to the 5' end of all nascent picornavirus genomes; it is cleaved from viral RNA prior to its engaging in protein synthesis.
Identifier: GO:0036317
Synonyms: unlinkase activity; uridylylpolynucleotide-(5' P->O)- tyrosine phosphodiesterase activity; VPg unlinkase activity; Y-pUpN PDE activity
Parent terms: is a phosphoric diester hydrolase activity; is a catalytic activity, acting on RNA
